Organism: Homo sapiens
Source: Harmonizome dataset DepMap CRISPR Gene Dependency
Set type: cell line
Association: gene-cell line associations by sensitivity of cell line to gene knockdown
Measurement: relative cell proliferation

Genes (730):
PRAP1 SERPINF1 AMMECR1 CDHR3 H2BW1 TMEM190 MISP ACSS1 PDE9A TRIM29 CXCR4 L1CAM ITPRID2 SYTL5 PARVG ZNF277 PCDHGA6 ZNF25 N4BP2L1 TRA2A HTR3D C5orf63 CSAG1 GJD4 GABRA3
KCNJ8 MDP1 TEKT3 KLHL33 LZTS3 CPA1 CCAR2 PITX1 C2CD2 CST9 AQP4 CST2 ACSBG2 CFAP61 IGSF5 ASIC5 AGXT NAT8 XIRP1 SLCO1C1 GLB1L3 SVIL LBP SHTN1 ENPEP
FANK1 CUX2 APOA1 GRAMD2A CYBB TG SYT10 GRPR ACTRT1 CALCOCO1 TAS2R60 LPCAT4 RAB29 SLC24A4 IL24 GSK3A TRMT2B PTPN5 PPP1R3B CNGB3 ARL13B VSIG10L ZNF438 ADGRA1 KIFC3
TRIM39 ITIH4 GRK3 DGAT2L6 APOL5 ZNF337 CD3E AFAP1L2 PCDHB15 KIAA0586 SULT1C2 ADCYAP1R1 SPIRE1 RFPL4B APMAP CYP46A1 CATSPERD CALCRL CCR3 CATSPERG NFE2 PNMA8A SULT1B1 NECAB1 CFAP299
ABHD12 UGGT1 CPA6 GUCY1A1 GPRC5A ZNF831 DLGAP2 CYP4F2 SEPTIN8 PUS10 FUZ LIMK1 APAF1 ADAMTS14 SCG2 CCDC83 INSYN1 NME8 ARHGEF40 CXXC5 CRYGB TULP3 PPM1K SGK1 CHST9
ZNF283 MAP3K2 SLC36A4 TCEAL5 MAP1A CST3 GLRA1 RAP2C NME3 C4orf36 ABR ZNF500 SQOR TRAF7 MPZL3 RIN3 SH3TC2 TMED8 PTX4 NKX2-4 HPS4 CD163L1 MAPK11 COL4A3 XKR6
LILRB5 RABL6 RAB39A VASH1 HPX GLIPR1L1 C5orf24 TSPAN14 B3GNT7 PTPRS TMEM132E GPR142 ITGA4 MXRA5 CXCL5 FRMD1 TOR3A TSNARE1 RHOBTB2 MAP4K2 PTPN13 IFI27 FGF5 MYF5 SEL1L3
SFRP2 NAT1 P4HB VCAN IQCH ZNF41 ZNF618 JAG2 BMP4 XKR4 CLDN7 HPSE FITM1 GLT6D1 NAB2 SLC43A2 WFDC11 NIPAL3 CLDN16 PARD6G SYT13 DUOXA2 LAT2 TP53AIP1 MARCHF8
FGF21 TMOD1 GCHFR TMIGD2 SIGLEC10 DTX2 FOXP1 GPR149 HOMER2 KCNK5 SACK1C PLPPR2 HRH4 AFDN KCNJ6 ITGAD TNS1 ARL4C TP53I13 SLC35G6 IL9 SORBS3 RFX1 SHISA3 PIGX
TXK CRYBB1 MYO1C PEAK3 MMRN2 ARHGAP25 DYNLT1 SNED1 SCHIP1 DRD5 DUSP22 MFF ZNF649 SIGLEC9 KCTD21 ZMIZ2 TBC1D8 IGSF9 C18orf32 ASPSCR1 TMEM107 AWAT2 GSDME SLC25A29 TCN2
C2CD4B ARX FAM181A HCN3 LCORL VAV2 RTKN SPARC RIMS2 GYS2 ATOH7 GLIS2 CACNA1S RIOX2 TTR COL25A1 LAMA1 TDRD1 DLG4 ZNF860 NABP1 CLEC4M CORO2B HOXA1 ZNF333
ANKRD55 TCEA3 ADAM23 ZNF436 BHLHA15 RP9 DOK2 SIGLEC12 ID1 PHF14 BCKDHA STK31 SLC12A6 CLN3 OR5B21 PRSS55 TM4SF18 MX2 NDUFV3 GPX2 PPP4R4 NLRP7 PNMA5 SPOCK1 ZNF444
LAG3 PCDHB4 NAT16 TMEM255A GALNTL5 FATE1 SLC25A37 SOWAHB CPLANE2 NXPH3 TERT TBC1D10A OR6B1 TMEM97 ZNF185 USHBP1 KCNQ2 RETREG3 LTB4R2 SPINK1 EDEM2 TMC2 IL4I1 IFIT2 CD5L
FUT2 RP2 GPR75 DHH OR4D9 ATG4A MIER2 DNHD1 RABAC1 ZC4H2 TMPRSS11B ANKRD17 SKOR2 GON7 ZNF608 TMEM169 ASB11 GLA FYTTD1 CSTL1 CDH23 MAEL KASH5 CHRNA7 CMSS1
CTNND1 RETN PIR HSD17B3 CNTNAP1 KNG1 JSRP1 SSR1 SIL1 TM9SF1 RHBDL1 FGF20 AMOTL1 HEATR4 GRK7 TPRA1 HPS3 SLC4A4 ISOC1 FAP ITGB1BP2 WDR54 SNRK CSPG4 CYB5R2
GFRA3 BBC3 C4orf46 HMG20A GPR83 TMEM74B FGF6 FSIP2 PCDHB14 TREML1 RORB TMEM91 GALC CR2 HDGF DIRAS1 BCAS4 ADAMTS15 FKBP9 SLC25A34 JUND NLGN4X RANBP10 PARM1 ENDOD1
RHBDD1 GPR35 TBC1D32 GALM TAMALIN TIE1 DPYSL4 SPMAP2L VCAM1 DGKZ SELENOT SCARB1 TNIP3 OAZ1 BAZ1A OR7G3 ESR1 EMILIN2 PWWP3A TRMU GFPT2 KANK2 KDM4E CACNA1H SLC16A12
CDPF1 DRD1 ANKRD29 ALDH3A1 HOXD3 CCDC181 BIK PDLIM4 USP13 INKA2 NEU4 UBQLN2 TTC23L CA7 TRPM2 GPR34 ADRA1A HEATR9 IL17RE SLC22A3 CIB2 A2M GRIN2A DCLK1 GHRHR
LMF1 BRK1 ZNF461 RNF6 APOBEC3A LRRC3C PRRG2 TBX4 THYN1 GUCY1A2 ADGRV1 FHIP2B IFT80 RUNX1 SLC20A2 SMIM22 CYP4A11 NECAB3 ARMS2 PLEKHG1 PRR30 C11orf52 ELOVL6 MYOM2 SNAI2
ATP2C2 FBXO38 BEGAIN BTNL3 FNDC9 CLIC4 KCNK3 FBXO32 R3HDML LSP1 CABLES1 SAGE1 PHLDA1 OBSCN UCP1 PSME1 MPND PPP6R2 ZMYM5 ZNF133 ZDHHC2 VDR SCN10A PRSS12 PDZD11
VWA2 PRSS35 GSPT2 KLF1 CNBD2 ACAP1 EIF1B PLD3 FIBIN ABCG2 RAP2A SLC4A5 CACYBP USP38 RHBDF2 CRISP2 SLC2A4 PCDHGB3 SELENOH RASSF4 VILL RIN2 LIMD2 DLG5 LDB2
SCML2 PPP2R2B ARMCX5 MADD BTG1 CRIP3 ETFDH GPR162 NKX2-3 CAND2 HPD AVL9 TGFBR1 AARSD1 RSPO3 ADAM7 TMEM176B TBC1D2 USP11 SPINK8 HDC LOXL4 IPO5 UHRF2 HAPLN4
HES6 SIGLEC8 SPINT1 EHHADH OR13A1 HELT CDK8 XDH WDR45 ANKRD10 KIF21B PRDX6 SIK3 GRK2 CALY KBTBD4 MFSD12 ALKBH7 PTGIR ARLN DPPA5 S100P ZFYVE26 TMEM134 CD79B
TMEM52 TIGD7 DNAJC15 GRID2 DHDH ASIC4 AARD TGFA ZBTB47 H1-7 EFR3B TRAPPC6B ACOT13 USP30 ZNF445 NGF MAP3K20 SLC18A2 KIAA2013 EHBP1L1 DSCAML1 TMEM116 NEK5 ITPRIP SLC16A9
STC1 DNAJB8 GCC1 TSHR CASS4 ARHGEF1 ARHGEF26 PSPC1 SIPA1L1 ACTL7A ZDHHC17 TMEM95 FAS SCPEP1 GABRB1 FBN3 PCDHGA11 SYT12 ARFIP1 SULT1A2 UBE4B EMP2 HCRTR1 ZNF555 KLHL9
ENKD1 LAT MS4A4A ACADS MMP2 SHISA5 ACOX3 FA2H DAZAP1 KIF12 DENND11 JCAD PJA1 NXN JUNB ZNF785 ZNF276 APBB3 OLFM4 ZNF786 WFDC8 ZNF33A IAH1 NPDC1 ISOC2
FGF17 PAK1 LRMDA TM9SF4 RPH3A RNF214 HDLBP LXN LYPD1 MORN1 SLC38A7 LRTM2 CPNE1 ZP3 PDE3B CHSY1 IER3 RNFT1 KLHL28 CAPN14 ABCD4 FABP6 F2 SDK2 CTSA
STARD3 ZNF672 LPIN2 SCMH1 ZMYM6 CCS LRWD1 RBPJL DEPP1 NIPAL1 C19orf47 CLCN7 CEP170B STRIP2 SLC45A1 PCK1 CCNI EPHA8 APOO ADIRF ALPI DOCK5 CDKL2 CES5A STAMBPL1
ANKRD22 RNF148 GUCY1B1 RBP3 CABLES2 CTIF FCGR3A CEP89 TLE1 SALL2 NCK2 PAK5 POPDC1 DDX19B TRABD2A ZFYVE28 ZNF771 ERP44 PTGIS DCAKD SLC9A8 ZSCAN5A MASP2 LRRN3 APBB2
ZPBP2 HAO1 CELF5 PLEKHA3 TSNAXIP1

Set: PANC0504
Pancreatic Adenocarcinoma cell line (Cancer Dependency Map)
Link: https://depmap.org/portal/cell_line/ACH-000093
